Disease: pontocerebellar hypoplasia type 2C
Species: Homo sapiens
Database: GenCC gene-disease validity submissions
Identifier: MONDO:0012891

Genes (1):
- TSEN34 (tRNA splicing endonuclease subunit 34): limited (autosomal recessive, Ambry Genetics); limited (unknown, Labcorp Genetics (formerly Invitae)) PMID:18711368 PMID:20952379; limited (autosomal recessive, G2P) PMID:18711368 PMID:20952379; limited (autosomal recessive, PanelApp Australia) PMID:18711368
